# GOBP_CELL_ACTIVATION

Organism: Mus musculus
Source: MSigDB 2026.2.Mm, GO biological process

cell activation

Members (1241):
4930438A08Rik, 6030468B19Rik, Abcc1, Abl1, Abl2, Abr, Acta2, Actb, Actl6a, Actl6b, Acvrl1, Ada, Adam10, Adam17, Adam24, Adam8, Adam9, Adamts18, Adgrf5, Adgrg1, Adgrg3, Adk, Adora2a, Adora2b, Adora3,
Adra2a, Adra2b, Adra2c, Adrm1, Ager, Agt, Ahr, Aicda, Aif1, Aire, Akirin2, Alkbh5, Alox12, Ambra1, Anxa1, Anxa3, Ap1g1, Ap3b1, Ap3d1, Apbb1ip, Apc, Aplf, Apoe, App, Aqp8,
Arg1, Arg2, Arid1a, Arid2, Armc5, Ascl2, Astl, Atad5, Atf2, Atg5, Atm, Atp11c, Atp7a, Axl, Azi2, B2m, Bad, Bag6, Bak1, Bank1, Batf, Batf2, Batf3, Bax, Bcl10,
Bcl11a, Bcl11b, Bcl2, Bcl2a1d, Bcl3, Bcl6, Bcr, Blm, Bloc1s3, Bloc1s4, Bloc1s6, Bmi1, Bmp4, Bmper, Bpi, Braf, Brd2, Brd4, Brd7, Btk, Btla, Btn2a2, Btnl1, Btnl2, Btnl6,
C1galt1c1, C1qa, C1qtnf1, C1qtnf4, C3, C5ar1, Calhm2, Camk2b, Camk4, Camp, Capn3, Card11, Card6, Carmil2, Casp1, Casp3, Cast, Cav1, Cbfb, Cbl, Cblb, Ccdc88b, Ccl19, Ccl2, Ccl21a,
Ccl21b, Ccl3, Ccl5, Ccn2, Ccnd3, Ccr2, Ccr6, Ccr7, Ccr9, Cd151, Cd160, Cd177, Cd180, Cd19, Cd1d1, Cd2, Cd200, Cd200l1, Cd200l2, Cd209a, Cd209c, Cd209e, Cd22, Cd226, Cd244a,
Cd24a, Cd27, Cd274, Cd276, Cd28, Cd2ap, Cd300a, Cd300lb, Cd300lf, Cd320, Cd37, Cd38, Cd3d, Cd3e, Cd3g, Cd4, Cd40, Cd40lg, Cd44, Cd46, Cd47, Cd48, Cd5, Cd55, Cd55b,
Cd59a, Cd59b, Cd6, Cd69, Cd70, Cd74, Cd79a, Cd79b, Cd80, Cd81, Cd83, Cd84, Cd86, Cd8a, Cd9, Cdh17, Cdh26, Cdk6, Cdkn1a, Cdkn2a, Cdr2, Ceacam1, Ceacam15, Ceacam23, Ceacam3,
Ceacam5, Cebpa, Cebpb, Cebpg, Cela2a, Cfb, Cfh, Cftr, Cgas, Chd7, Chga, Chrna4, Chrna7, Chrnb2, Clcf1, Clec12a, Clec16a, Clec2d, Clec2e, Clec2f, Clec2g, Clec2h, Clec2i, Clec4a1, Clec4a2,
Clec4a3, Clec4a4, Clec4d, Clec4e, Clec4f, Clec4g, Clec7a, Clnk, Clptm1, Clu, Cmtm7, Cnr1, Cnr2, Cntf, Comp, Coro1a, Cr2, Cracr2a, Crhr1, Crip3, Crlf2, Crnn, Crtam, Crtc3, Csf1r,
Csf2, Csk, Cst7, Ctla2a, Ctla4, Ctnnb1, Ctps1, Ctsc, Ctsg, Ctsl, Cul4a, Cx3cl1, Cx3cr1, Cxadr, Cxcl10, Cxcl12, Cxcl5, Cxcr2, Cxcr4, Cxcr5, Cygb, Cyld, Cyp26b1, Cyrib, D6Wsu163e,
Dapl1, Dcaf1, Dcaf12, Dcaf15, Dclre1c, Dcstamp, Ddost, Ddr2, Ddrgk1, Dgat1, Dhps, Dicer1, Dlg1, Dlg5, Dll1, Dll4, Dnaja3, Dnajb9, Dnase1, Dnase1l3, Dock10, Dock11, Dock2, Dock8, Dpp4,
Drosha, Dtx1, Dusp10, Dusp22, Dusp3, Duxbl1, Dysf, Ebi3, Edn2, Efnb1, Efnb2, Efnb3, Egfr, Egr1, Egr3, Eif2ak4, Elf4, Emilin1, Emilin2, Emp2, Enpp1, Enpp3, Entpd1, Entpd2, Entpd7,
Eomes, Ep300, Ephb1, Ephb2, Ephb4, Ephb6, Epo, Epsti1, Erbb2, Ercc1, Evl, Exo1, Exosc3, Exosc6, Ezh2, F11r, F2, F2r, F2rl1, F2rl3, Fabp1, Fadd, Fam114a1, Fam76b, Fanca,
Fancd2, Fas, Fbxo38, Fbxo7, Fcer1a, Fcer1g, Fcer2a, Fcgr2b, Fcgr3, Fcgr4, Fcho1, Fer, Fermt3, Fes, Fga, Fgb, Fgf10, Fgfr1, Fgg, Fgl1, Fgl2, Fgr, Fkbp1a, Fkbp1b, Flna,
Flot2, Flt3, Flt3l, Fn1, Fnip1, Fosl2, Foxf1, Foxj1, Foxn1, Foxo3, Foxp1, Foxp3, Fpr2, Fpr3, Fundc2, Fut7, Fyn, Fzd5, Fzd6, Fzd7, Fzd8, Fzd9, Gab2, Gadd45g, Gal,
Gapt, Gas6, Gata1, Gata2, Gata3, Gba1, Gbf1, Gclc, Gclm, Gimap1, Gimap3, Gimap5, Git1, Gja1, Gjd4, Gkn2, Gla, Gli3, Glmn, Gm11690, Gm13271, Gm13275, Gm13276, Gm13283, Gm42742,
Gna13, Gnai1, Gnaq, Gnas, Gnrh1, Gon4l, Gp1ba, Gp1bb, Gp5, Gp6, Gp9, Gpam, Gper1, Gpnmb, Gpr137b, Gpr15lg, Gpr18, Gpr183, Gpr65, Gpr89, Gps2, Grb2, Grn, Grp, Gsk3b,
Gsn, H2-Aa, H2-Ab1, H2-DMa, H2-DMb1, H2-DMb2, H2-Ea, H2-Eb1, H2-M3, H2-Oa, H2-Ob, Hamp, Havcr1, Havcr2, Hdac5, Hdac7, Hdac9, Hectd1, Hells, Hes1, Hfe, Hhex, Hlx, Hmces, Hmga1,
Hmgb1, Hmgb3, Hmox1, Hoxa9, Hprt1, Hps1, Hrg, Hs1bp3, Hsh2d, Hsp90aa1, Hspa12a, Hspa4, Hspa4l, Hspb1, Hspd1, Hsph1, Htr2a, Hyal2, Icam1, Icos, Icosl, Id2, Ido1, Ifi35, Ifitm2,
Ifitm3, Ifna1, Ifna11, Ifna12, Ifna13, Ifna14, Ifna15, Ifna16, Ifna2, Ifna4, Ifna5, Ifna6, Ifna7, Ifna9, Ifnab, Ifnar1, Ifnb1, Ifne, Ifng, Ifngr1, Ifngr2, Ifnk, Igf1, Igf2, Igfbp2,
Ighd, Ighe, Ighg1, Ighm, Igkc, Igkj5, Igtp, Ihh, Ikzf1, Ikzf3, Il10, Il10ra, Il11ra1, Il12a, Il12b, Il12rb1, Il12rb2, Il13, Il13ra2, Il15, Il15ra, Il17a, Il17ra, Il18, Il18r1,
Il18rap, Il1a, Il1b, Il1rl1, Il1rl2, Il2, Il20rb, Il21, Il23a, Il23r, Il27, Il27ra, Il2ra, Il2rg, Il33, Il36b, Il4, Il4i1, Il4ra, Il5, Il6, Il6ra, Il6st, Il7, Il7r,
Il9, Il9r, Ildr2, Impdh1, Impdh2, Inpp5d, Ins1, Ins2, Irf1, Irf2bp2, Irf4, Irf8, Irf9, Irgm1, Irs2, Itch, Itfg2, Itgad, Itgal, Itgam, Itgav, Itgb2, Itgb2l, Itgb3, Itgb6,
Itgb8, Itk, Itm2a, Itpkb, Itpr3, Itpripl1, Jag2, Jak2, Jak3, Jaml, Jmjd1c, Jmjd6, Jun, Jund, Kars1, Kat2a, Kat5, Kat7, Kcnj8, Kcnk18, Kcnn4, Kctd9, Kdelr1, Kit, Klf5,
Klhl22, Klhl25, Klrb1c, Klrd1, Klre1, Klrk1, Kmt2a, Kmt2e, Kmt5b, Kmt5c, Kpna1, Krt2, Lag3, Lamp1, Lao1, Laptm5, Lat, Lat2, Lax1, Lbp, Lck, Lcn10, Lcp1, Lcp2, Ldlr,
Lef1, Lep, Lepr, Lfng, Lgals1, Lgals3, Lgals8, Lgals9, Lig4, Lilra5, Lilrb4a, Lilrb4b, Lipa, Lmbr1l, Lmo1, Lmo4, Loxl3, Lrfn5, Lrp1, Lrrc32, Lrrc8a, Lrrk2, Lst1, Ltbr, Ly6d,
Ly9, Lyl1, Lyn, Lypd10, Lypd11, Lyst, Mad1l1, Mad2l2, Mafb, Malt1, Mapk3, Mapk8ip1, Marchf7, Mcub, Mdk, Mdm2, Mef2c, Megf10, Men1, Mertk, Mettl3, Mfhas1, Mfng, Mfsd2b, Mif,
Milr1, Mink1, Mir150, Mir17, Mir18, Mir181b-1, Mir181b-2, Mir19a, Mir19b-1, Mir20a, Mir301, Mir326, Mir505, Mir7116, Mir92-1, Mlh1, Mmp14, Mmp8, Mmrn1, Mpl, Mpzl2, Mr1, Mrgprb1, Mrgprb2, Mrgprx2,
Mrtfa, Ms4a1, Ms4a2, Msh2, Msh6, Msn, Mtor, Muc19, Muc5b, Myb, Myc, Myd88, Myh9, Myo18a, Myo1f, Myocd, Mzb1, Naglu, Nampt, Nbn, Ncaph, Ncaph2, Nck1, Nck2, Nckap1l,
Ncor1, Ncstn, Ndfip1, Ndrg1, Nectin2, Nedd4, Nedd9, Nfam1, Nfatc1, Nfatc2, Nfatc3, Nfil3, Nfkb2, Nfkbid, Nfkbiz, Nhej1, Nkap, Nkg7, Nkx2-3, Nlrc3, Nlrp3, Nlrp5, Nmi, Noc4l, Nod2,
Notch2, Npr2, Npy, Nr1d1, Nr1h3, Nr4a1, Nr4a3, Nr5a2, Nrarp, Nsd2, Ntrk1, Onecut1, Opa1, Otud5, P2rx1, P2rx7, P2ry1, P2ry12, Pag1, Parp3, Patz1, Pawr, Pax1, Paxip1, Pbrm1,
Pbx1, Pcid2, Pck1, Pcyt1a, Pdcd1, Pdcd1lg2, Pdcd5, Pde5a, Pdgfa, Pdgfb, Pdgfra, Pdgfrb, Pdia2, Pdia3, Pdia4, Pdia6, Pdp2, Pdpk1, Pdpn, Pear1, Pecam1, Peli1, Pf4, Pfdn1, Pglyrp1,
Pglyrp2, Pglyrp3, Pglyrp4, Phb1, Phb2, Phf10, Phf14, Pi4k2a, Pibf1, Pik3cb, Pik3cd, Pik3r1, Pik3r6, Pilrb1, Pip5k1c, Pirb, Pja2, Pkn1, Pknox1, Pla2g10, Pla2g2d, Pla2g2f, Pla2g3, Pla2g4a, Pla2g5,
Plat, Plcb1, Plcg2, Plcl2, Plcz1, Pld2, Plek, Plin5, Plpp6, Plscr1, Plscr2, Plxna1, Pms2, Pnp, Polm, Pou1f1, Pou2af1, Pou2f2, Ppia, Ppp2r3c, Ppp3ca, Ppp3cb, Pram1, Prdm1, Prdm16,
Prdx1, Prdx2, Prelid1, Prex1, Prf1, Prg3, Prkaa1, Prkar1a, Prkca, Prkcb, Prkcd, Prkce, Prkcq, Prkcz, Prkdc, Prkg1, Prlr, Prmt5, Prnp, Prr7, Psap, Psen1, Psen2, Psmb10, Psmb11,
Ptafr, Ptcra, Ptger4, Ptk2b, Ptpn11, Ptpn2, Ptpn22, Ptpn6, Ptprc, Ptpre, Ptprj, Pura, Pycard, Rab27a, Rab29, Rab44, Rabgef1, Rabl3, Rac2, Rag1, Rag2, Rap2b, Rara, Rasa3, Rasal3,
Rasgrp1, Rbpj, Rbx1, Rc3h1, Rc3h2, Rela, Relb, Rgcc, Rhbdd3, Rhoa, Rhoh, Rif1, Ripk2, Ripk3, Ripor2, Rnf168, Rnf41, Rnf8, Rora, Rorc, Rpl22, Rps3, Rps6, Rps6ka1, Rsad2,
Runx1, Runx2, Runx3, Samsn1, Sanbr, Sart1, Sash3, Satb1, Sbno2, Scart1, Scart2, Scgb1a1, Scn11a, Scnn1b, Scrib, Sdc4, Selenok, Selp, Selplg, Sema4a, Sema6d, Serpine2, Sfrp1, Sftpd, Sh2b3,
Sh2d1a, Sh2d1b1, Sh2d1b2, Sh2d2a, Sh3kbp1, Sh3rf1, Shb, Shh, Shld1, Shld2, Shld3, Shpk, Siglecg, Siglech, Sirpa, Sirpb1a, Sirpb1b, Sit1, Skint1, Skint2, Skint3, Skint5, Skint6, Skint7, Skint8,
Sla2, Slamf1, Slamf6, Slamf7, Slamf8, Slamf9, Slc11a1, Slc15a4, Slc18a2, Slc25a5, Slc39a10, Slc39a6, Slc39a7, Slc46a2, Slc4a1, Slc4a2, Slc6a4, Slc7a1, Slc7a11, Slc7a2, Slc9a6, Slfn1, Slfn2, Smad3, Smad4,
Smad7, Smarca2, Smarca4, Smarcb1, Smarcc1, Smarcc2, Smarcd1, Smarcd2, Smarcd3, Smarce1, Smc2, Smc4, Smo, Snap23, Snca, Snhg15, Snx4, Socs1, Socs5, Socs6, Sos1, Sos2, Sox11, Sox12, Sox13,
Sox15, Sox4, Sp3, Spag6l, Sphk1, Sphk2, Spi1, Spib, Spn, Spta1, Src, Srf, St3gal1, Stap1, Stard7, Stat3, Stat4, Stat5a, Stat5b, Stat6, Stk11, Stk39, Stoml2, Stx11, Stx4a,
Stxbp1, Stxbp2, Stxbp3, Sucnr1, Supt6, Svep1, Swap70, Syk, Syt11, Syvn1, Tac1, Tacr1, Tafa3, Taok3, Tarm1, Tbc1d10c, Tbk1, Tbx21, Tcf3, Tcf4, Tcf7, Tcim, Tcirg1, Tec, Tespa1,
Tex101, Tff2, Tfrc, Tgfb1, Tgfbr1, Tgfbr2, Thbs1, Themis, Themis2, Thy1, Ticam1, Tigit, Timd2, Timd5, Timd6, Tirap, Tlr1, Tlr2, Tlr3, Tlr4, Tlr6, Tlr9, Tmem106a, Tmem131l, Tmem229b,
Tmem98, Tmx1, Tnf, Tnfaip3, Tnfaip8l2, Tnfrsf13b, Tnfrsf13c, Tnfrsf14, Tnfrsf1a, Tnfrsf1b, Tnfrsf21, Tnfrsf4, Tnfsf11, Tnfsf13, Tnfsf13b, Tnfsf14, Tnfsf18, Tnfsf4, Tnfsf8, Tnfsf9, Tnip2, Top2b, Tox, Tpd52, Tpst2,
Traf2, Traf3ip2, Traf6, Traj18, Trem2, Treml1, Treml2, Trex1, Trp53, Trp53bp1, Trpv1, Tsc1, Tshr, Tslp, Tspan32, Tspan9, Ttbk1, Tubb1, Tusc2, Twsg1, Txk, Txlna, Tyk2, Tyro3, Tyrobp,
Ubash3b, Ubd, Ufl1, Ugt1a1, Ulbp1, Ulk3, Unc13d, Ung, Usp44, Usp5, Vamp2, Vamp8, Vav1, Vav3, Vcam1, Vnn1, Vpreb1a, Vpreb1b, Vps33b, Vsig4, Vsir, Vtcn1, Vwf, Was, Washc1,
Wbp2nl, Wdfy4, Wnk4, Wnt1, Wnt3a, Wnt4, Wnt5a, Wnt7a, Wwp1, Xbp1, Xcl1, Xirp1, Xrcc4, Xrcc6, Ywhag, Ywhaz, Yy1, Zap70, Zbtb1, Zbtb32, Zbtb46, Zbtb7a, Zbtb7b, Zc3h12a, Zc3h12d,
Zc3h8, Zeb1, Zeb2, Zfp131, Zfp335, Zfp35, Zfp36l1, Zfp36l2, Zfp608, Zfp609, Zfp683, Zmiz1, Znhit1, Zp1, Zp2, Zp3

Exact source: GO:0001775
